Gene list: GOBP_PLASMA_MEMBRANE_ORGANIZATION
Species: Homo sapiens
Database: MSigDB 2026.2.Hs, GO biological process
Description: plasma membrane organization
Exact source: GO:0007009

Members (136):
- FASLG (Fas ligand)
- P2RX7 (purinergic receptor P2X 7)
- ANO6 (anoctamin 6)
- VPS4B (vacuolar protein sorting 4 homolog B)
- BAIAP2L2 (BAR/IMD domain containing adaptor protein 2 like 2)
- ANO3 (anoctamin 3)
- TRIP10 (thyroid hormone receptor interactor 10)
- PLSCR4 (phospholipid scramblase 4)
- BIN3 (bridging integrator 3)
- EHD2 (EH domain containing 2)
- PACSIN1 (protein kinase C and casein kinase substrate in neurons 1)
- MTSS2 (MTSS I-BAR domain containing 2)
- SYT11 (synaptotagmin 11)
- CHMP3 (charged multivesicular body protein 3)
- BAIAP2 (BAR/IMD domain containing adaptor protein 2)
- ASAP1 (ArfGAP with SH3 domain, ankyrin repeat and PH domain 1)
- CHMP1B (charged multivesicular body protein 1B)
- SOD1 (superoxide dismutase 1)
- CAV1 (caveolin 1)
- MYRF (myelin regulatory factor)
- CHMP4C (charged multivesicular body protein 4C)
- PLEC (plectin)
- ATP8B1 (ATPase phospholipid transporting 8B1)
- CNP (2',3'-cyclic nucleotide 3' phosphodiesterase)
- CAV2 (caveolin 2)
- ANK3 (ankyrin 3)
- MTSS1 (MTSS I-BAR domain containing 1)
- XKR6 (XK related 6)
- CLN3 (CLN3 lysosomal/endosomal transmembrane protein, battenin)
- ARL8B (ARF like GTPase 8B)
- DMKN (dermokine)
- OSBPL2 (oxysterol binding protein like 2)
- DEGS1 (delta 4-desaturase, sphingolipid 1)
- PTEN (phosphatase and tensin homolog)
- CAV3 (caveolin 3)
- TMEFF2 (transmembrane protein with EGF like and two follistatin like domains 2)
- COL5A1 (collagen type V alpha 1 chain)
- MICALL1 (MICAL like 1)
- BAIAP2L1 (BAR/IMD domain containing adaptor protein 2 like 1)
- SYT1 (synaptotagmin 1)
- FER1L5 (fer-1 like family member 5)
- XKR7 (XK related 7)
- FNBP1 (formin binding protein 1)
- SYTL4 (synaptotagmin like 4)
- GSN (gelsolin)
- CHMP1A (charged multivesicular body protein 1A)
- MAFB (MAF bZIP transcription factor B)
- SMPD1 (sphingomyelin phosphodiesterase 1)
- FNBP1L (formin binding protein 1 like)
- MIR138-1 (microRNA 138-1)
- NOX1 (NADPH oxidase 1)
- ANK2 (ankyrin 2)
- PLSCR2 (phospholipid scramblase 2)
- PALS1 (protein associated with LIN7 1, MAGUK p55 family member)
- MYH9 (myosin heavy chain 9)
- RAB3A (RAB3A, member RAS oncogene family)
- XRCC4 (X-ray repair cross complementing 4)
- ANO9 (anoctamin 9)
- EPB41L3 (erythrocyte membrane protein band 4.1 like 3)
- CLU (clusterin)
- WASL (WASP like actin nucleation promoting factor)
- PLSCR1 (phospholipid scramblase 1)
- ABCA7 (ATP binding cassette subfamily A member 7)
- STXBP1 (syntaxin binding protein 1)
- PACSIN2 (protein kinase C and casein kinase substrate in neurons 2)
- XKR9 (XK related 9)
- ABCD2 (ATP binding cassette subfamily D member 2)
- ILK (integrin linked kinase)
- SERP1 (stress associated endoplasmic reticulum protein 1)
- ANO4 (anoctamin 4)
- SERINC3 (serine incorporator 3)
- DNM2 (dynamin 2)
- PTPRC (protein tyrosine phosphatase receptor type C)
- MIR26A1 (microRNA 26a-1)
- PRX (periaxin)
- CHMP4BP1 (charged multivesicular body protein 4B pseudogene 1)
- VDAC2 (voltage dependent anion channel 2)
- SNX33 (sorting nexin 33)
- ATG9B (autophagy related 9B)
- HDAC3 (histone deacetylase 3)
- CXCR4 (C-X-C motif chemokine receptor 4)
- BIN2 (bridging integrator 2)
- STX4 (syntaxin 4)
- UGCG (UDP-glucose ceramide glucosyltransferase)
- ATG9A (autophagy related 9A)
- SNX9 (sorting nexin 9)
- CHMP5 (charged multivesicular body protein 5)
- CHMP4A (charged multivesicular body protein 4A)
- TLCD2 (TLC domain containing 2)
- CHMP6 (charged multivesicular body protein 6)
- EMP2 (epithelial membrane protein 2)
- SH3GLB1 (SH3 domain containing GRB2 like, endophilin B1)
- IQGAP1 (IQ motif containing GTPase activating protein 1)
- VPS4A (vacuolar protein sorting 4 homolog A)
- STX2 (syntaxin 2)
- ANO7 (anoctamin 7)
- SNX18 (sorting nexin 18)
- A4GALT (alpha 1,4-galactosyltransferase (P1PK blood group))
- SERINC5 (serine incorporator 5)
- XKR4 (XK related 4)
- MYOF (myoferlin)
- ANO5 (anoctamin 5)
- VMP1 (vacuole membrane protein 1)
- CHMP2A (charged multivesicular body protein 2A)
- COLEC12 (collectin subfamily member 12)
- FA2H (fatty acid 2-hydroxylase)
- TRIM72 (tripartite motif containing 72)
- BIN1 (bridging integrator 1)
- SPTBN1 (spectrin beta, non-erythrocytic 1)
- PLSCR5 (phospholipid scramblase family member 5)
- TMEM63B (transmembrane protein 63B)
- XKR8 (XK related 8)
- NHERF1 (NHERF family PDZ scaffold protein 1)
- CAVIN2 (caveolae associated protein 2)
- AHNAK (AHNAK nucleoprotein)
- ANXA2 (annexin A2)
- SYT7 (synaptotagmin 7)
- SERINC2 (serine incorporator 2)
- TGFB2 (transforming growth factor beta 2)
- CHMP4B (charged multivesicular body protein 4B)
- TRPC5 (transient receptor potential cation channel subfamily C member 5)
- CR1 (complement C3b/C4b receptor 1 (Knops blood group))
- S100A10 (S100 calcium binding protein A10)
- CLPTM1L (CLPTM1 like)
- ABCD1 (ATP binding cassette subfamily D member 1)
- FLOT1 (flotillin 1)
- AR (androgen receptor)
- ATP10A (ATPase phospholipid transporting 10A (putative))
- WHAMM (WASP homolog associated with actin, golgi membranes and microtubules)
- TLCD1 (TLC domain containing 1)
- PLSCR3 (phospholipid scramblase 3)
- NDRG1 (N-myc downstream regulated 1)
- TMEM41B (transmembrane protein 41B)
- CHMP7 (charged multivesicular body protein 7)
- PACSIN3 (protein kinase C and casein kinase substrate in neurons 3)
- CHMP2B (charged multivesicular body protein 2B)
